Immature B Cell (id:265)
Homo sapiens, Enrichr library HuBMAP ASCT plus B augmented w RNAseq Coexpression

Set type: marker genes of a cell type
Resource: https://hubmapconsortium.github.io/ccf-asct-reporter/

Genes (98):
ACAP1, ARHGAP30, ARHGAP9, BLK, BTK, BTLA, CCR7, CD180, CD19, CD22, CD37, CD48, CD52, CD53, CD79A, CD79B, CLEC17A, CLECL1, CYTIP, FCER2, FCRL1, FCRL2, FCRL3, FGD2, FGR,
IGHA1, IGHA2, IGHD, IGHG1, IGHG2, IGHG3, IGHM, IGHV1-69-2, IGHV3-23, IGHV3-33, IGHV4-59, IGHV5-78, IGKC, IGKV1-5, IGKV3-11, IGKV3-15, IGKV3-20, IGKV4-1, IGLC1, IGLC2, IGLC3, IGLL5, IGLV1-44, IGLV1-47, IGLV3-1,
IGLV6-57, IKZF1, IKZF3, IL2RG, IRF4, IRF8, ITGAL, JCHAIN, LILRA4, LILRB1, LILRB2, LTB, LY86, LY9, MAP4K1, MS4A1, MYO1G, NAPSB, NCF1, NCF1B, NCF1C, NCF4, P2RY10, PAX5, PLEK,
PNOC, PTPRCAP, RASAL3, RHOH, SASH3, SELL, SIT1, SLAMF1, SLAMF6, SNX20, SP140, SPIB, STAP1, TAGAP, TBC1D10C, TBX21, TCL1A, TLR10, TNFRSF17, TRAF3IP3, VNN2, WAS, WDFY4
